microtubule-based transport (GO:0099111)
Drosophila melanogaster, FlyEnrichr library GO Biological Process GeneRIF

Set type: genes linked to the term through PubMed papers that mention both

Genes (10):
- alphaTub67C (alpha-Tubulin at 67C)
- asp (abnormal spindle)
- BicD (Bicaudal D)
- crb (crumbs)
- ctp (cut up)
- egl (egalitarian)
- exu (exuperantia)
- Khc (Kinesin heavy chain)
- msps (mini spindles)
- Tao (Tao)
